zidovudine
Homo sapiens, DSigDB

Evidence: approved drug, PubChem bioassay activity

Targets (11):
- APAF1 (apoptotic peptidase activating factor 1)
- CXCR4 (C-X-C motif chemokine receptor 4): EC50 0.048 uM
- CYP1A2 (cytochrome P450 family 1 subfamily A member 2)
- CYP2C19 (cytochrome P450 family 2 subfamily C member 19)
- CYP2C9 (cytochrome P450 family 2 subfamily C member 9)
- CYP2D6 (cytochrome P450 family 2 subfamily D member 6 (gene/pseudogene))
- CYP3A4 (cytochrome P450 family 3 subfamily A member 4)
- DTYMK (deoxythymidylate kinase)
- ESR1 (estrogen receptor 1): Potency 17.7207 uM
- TDP1 (tyrosyl-DNA phosphodiesterase 1): Potency 7.4993 uM; Potency 21.136 uM
- TK1 (thymidine kinase 1): Km 2.9 uM; Km 3.0 uM; IC50 3.0 uM; Km 3.5 uM
